Organism: Homo sapiens
Source: miEAA, GO Annotations indirect mature

microRNAs (181):
hsa-miR-4728-5p hsa-miR-570-3p hsa-miR-203a-3p hsa-miR-3133 hsa-miR-380-5p hsa-miR-548as-3p hsa-miR-7152-5p hsa-miR-7853-5p hsa-miR-5692a hsa-miR-888-5p hsa-miR-1250-3p hsa-miR-3120-5p hsa-miR-4772-3p hsa-miR-548ah-3p hsa-miR-4753-3p hsa-miR-6849-3p hsa-miR-130b-5p hsa-miR-21-5p hsa-miR-548t-3p hsa-miR-548ae-3p hsa-miR-103a-3p hsa-miR-4720-3p hsa-miR-6504-3p hsa-miR-6883-5p hsa-miR-942-5p
hsa-miR-7160-5p hsa-miR-6796-3p hsa-miR-3613-3p hsa-miR-5586-3p hsa-miR-6833-3p hsa-miR-105-5p hsa-miR-551b-5p hsa-miR-4292 hsa-miR-6871-5p hsa-miR-6893-3p hsa-miR-548aa hsa-miR-548ap-3p hsa-miR-7-5p hsa-miR-374c-5p hsa-miR-5006-3p hsa-miR-3200-3p hsa-miR-99b-3p hsa-miR-4760-3p hsa-miR-34a-3p hsa-miR-363-3p hsa-miR-99a-3p hsa-miR-25-3p hsa-miR-625-3p hsa-miR-6792-3p hsa-miR-155-5p
hsa-miR-132-3p hsa-miR-5582-3p hsa-miR-563 hsa-miR-19a-3p hsa-miR-7844-5p hsa-miR-6785-5p hsa-miR-125b-5p hsa-miR-1-3p hsa-miR-642b-3p hsa-miR-485-5p hsa-miR-3927-3p hsa-miR-6779-5p hsa-miR-4691-5p hsa-miR-3689a-3p hsa-miR-3668 hsa-miR-375-3p hsa-miR-4480 hsa-miR-190a-3p hsa-miR-4478 hsa-miR-32-5p hsa-miR-4755-5p hsa-miR-5692b hsa-miR-6831-5p hsa-miR-5588-3p hsa-miR-484
hsa-miR-30a-5p hsa-miR-4777-3p hsa-miR-187-5p hsa-miR-548c-3p hsa-miR-548v hsa-miR-7977 hsa-miR-92a-3p hsa-miR-6739-3p hsa-miR-548e-5p hsa-miR-4668-3p hsa-miR-149-3p hsa-miR-659-3p hsa-miR-367-3p hsa-miR-186-5p hsa-miR-30d-5p hsa-miR-4446-5p hsa-miR-19b-3p hsa-miR-3684 hsa-miR-6791-5p hsa-miR-7110-3p hsa-miR-370-3p hsa-miR-18a-3p hsa-miR-1226-3p hsa-miR-331-3p hsa-miR-8063
hsa-miR-6808-3p hsa-miR-4756-3p hsa-miR-1277-5p hsa-miR-6873-3p hsa-miR-6817-3p hsa-miR-4698 hsa-miR-153-5p hsa-miR-6516-3p hsa-miR-7973 hsa-miR-6884-5p hsa-miR-6740-3p hsa-miR-548x-3p hsa-miR-5692c hsa-miR-2276-3p hsa-miR-648 hsa-miR-30b-3p hsa-miR-3689c hsa-miR-591 hsa-miR-6502-3p hsa-miR-5011-5p hsa-miR-31-5p hsa-miR-6868-3p hsa-miR-3074-5p hsa-miR-3689b-3p hsa-miR-4773
hsa-miR-590-3p hsa-miR-5585-3p hsa-miR-92b-3p hsa-miR-548at-3p hsa-miR-548aj-3p hsa-miR-6780a-5p hsa-miR-548j-3p hsa-miR-548aq-3p hsa-miR-548am-3p hsa-miR-642a-5p hsa-miR-382-3p hsa-miR-4768-5p hsa-miR-7106-5p hsa-miR-6888-3p hsa-miR-93-3p hsa-miR-607 hsa-miR-410-3p hsa-miR-1266-3p hsa-miR-4804-3p hsa-miR-483-3p hsa-miR-216b-5p hsa-miR-4802-3p hsa-miR-548ay-3p hsa-miR-4308 hsa-miR-218-1-3p
hsa-miR-1273h-5p hsa-miR-221-3p hsa-miR-1252-3p hsa-miR-3919 hsa-miR-203a-5p hsa-miR-615-3p hsa-miR-222-3p hsa-miR-1248 hsa-miR-627-3p hsa-miR-26b-5p hsa-miR-656-3p hsa-miR-371a-5p hsa-miR-6853-3p hsa-miR-651-5p hsa-miR-889-3p hsa-miR-5586-5p hsa-miR-665 hsa-miR-6799-5p hsa-miR-655-3p hsa-miR-642a-3p hsa-miR-6749-3p hsa-miR-33a-5p hsa-miR-3671 hsa-miR-1237-3p hsa-miR-1206
hsa-miR-877-3p hsa-miR-196b-5p hsa-miR-942-3p hsa-miR-6777-3p hsa-miR-3929 hsa-miR-196a-5p

microRNA set: vesicle tethering involved in exocytosis (GO:0090522)
